negative regulation of synaptic assembly at neuromuscular junction
Mus musculus, Gene Ontology annotations

Any process that stops, prevents, or reduces the frequency, rate or extent of synaptic assembly at neuromuscular junction.

Identifier: GO:0045886
Synonyms: down regulation of synaptic growth at neuromuscular junction; down-regulation of synaptic growth at neuromuscular junction; downregulation of synaptic growth at neuromuscular junction
Parent terms: is a regulation of synaptic assembly at neuromuscular junction; is a negative regulation of developmental growth; is a negative regulation of synapse assembly; is a negative regulation of neuromuscular junction development
Regulates: negatively regulates synaptic assembly at neuromuscular junction
Aspect: biological process
Evidence codes: ISO sequence orthology

Genes annotated directly (1):
- Gsk3b (glycogen synthase kinase 3 beta): involved in, ISO
